STRN4
Homo sapiens, miEAA, NPInter mature

microRNAs (49):
- hsa-miR-6504-3p
- hsa-miR-1306-3p
- hsa-miR-3136-5p
- hsa-miR-377-3p
- hsa-miR-1197
- hsa-miR-365a-3p
- hsa-miR-3125
- hsa-miR-3196
- hsa-miR-128-3p
- hsa-miR-485-3p
- hsa-miR-1321
- hsa-miR-328-3p
- hsa-miR-6884-5p
- hsa-miR-665
- hsa-miR-874-3p
- hsa-miR-1249-3p
- hsa-miR-423-5p
- hsa-miR-129-5p
- hsa-miR-3153
- hsa-miR-3184-3p
- hsa-miR-708-3p
- hsa-miR-3180-3p
- hsa-miR-339-5p
- hsa-miR-3064-3p
- hsa-miR-765
- hsa-miR-181b-3p
- hsa-miR-1224-3p
- hsa-miR-5195-3p
- hsa-miR-346
- hsa-miR-28-3p
- hsa-miR-760
- hsa-miR-205-5p
- hsa-miR-3681-3p
- hsa-miR-93-3p
- hsa-miR-4270
- hsa-miR-335-3p
- hsa-miR-217-5p
- hsa-miR-3132
- hsa-miR-365b-3p
- hsa-miR-490-3p
- hsa-miR-6893-3p
- hsa-miR-3121-3p
- hsa-miR-877-3p
- hsa-miR-216a-3p
- hsa-miR-4329
- hsa-miR-613
- hsa-miR-421
- hsa-miR-145-3p
- hsa-miR-129-2-3p
